# peptidyl-methionine modification

Organism: Sus scrofa
Source: Gene Ontology annotations
Aspect: biological process
Evidence codes: ISS sequence or structural similarity

The modification of peptidyl-methionine.

Genes annotated directly (1):
- APOA1 (apolipoprotein A1): involved in, ISS

Identifier: GO:0018206
Parent terms: is a protein modification process
